hsa-miR-4772-3p
Homo sapiens, Harmonizome dataset TargetScan Predicted Conserved microRNA Targets

Link: http://www.targetscan.org/cgi-bin/targetscan/vert_70/targetscan.cgi?mirg=hsa-miR-4772-3p
Set type: microRNA
Association: target gene-microRNA associations predicted using conserved miRNA seed sequences
Measurement: association by computational motif search

Genes (261):
AARD, TXLNG, RC3H1, THAP11, TMCC3, INSC, EPHA2, HSPA4L, FRMD4A, MKRN1, STK31, OGT, ZNF689, JARID2, ZFPM2, SACM1L, EEA1, ACSL1, SPAST, DIO2, GJC1, GNAI3, NKRF, KHDRBS1, SH3BP4,
PDK3, RNF138, RAB8B, C8orf58, ECPAS, BMP2, SYT11, ENDOD1, RAP2C, MEOX1, PHLPP2, ALKBH5, ATG2B, KCNJ18, KCNJ12, MTX3, TAOK3, ZBTB44, ADAMTSL1, KSR2, MTF2, NUFIP2, PGRMC2, ARPC2, DMRT1,
AEBP2, CS, ARL1, PDCD6IP, CLIP4, MEF2C, NFAT5, MED13, TBL1XR1, MBNL3, KCNJ2, HMGB1, SIRAL1, MAP4K5, SLMAP, ATP13A3, RAB9B, DMXL1, HYCC1, PCGF5, ASAP2, CDV3, TRIM9, TFRC, RIN2,
ZNF207, KLF8, FOXQ1, CDK17, CLCF1, PRP4K, FOXA2, FGD4, TULP4, ZNF740, CLASP2, RANBP2, CCDC6, CPEB1, FBXO45, AMER1, WDR35, SEC24A, FAM117A, TBC1D12, PTPN14, CCNL1, TRIM2, CCNT2, AHCYL1,
APLP2, XYLT1, COL5A1, SMAD4, ARHGAP20, RAP1GAP2, ORC4, KIAA0319, PSMA2, GLCE, TCF12, SECISBP2L, EDA, SP8, ANKRD17, DIXDC1, TSHZ3, TENT2, AGFG1, SRSF2, GID4, IER5L, NOVA1, SNRK, MEIS1,
SUFU, SLC26A4, GUCD1, ATP6V1C2, AKAP3, APPBP2, MAP4, CHD5, SYNCRIP, GTPBP2, LARP4, STMN2, CDC14B, CPEB3, DLGAP1, E2F4, AAK1, PRKD1, SNCA, RNF169, KLLN, GATA6, ZDHHC3, TRPC5, SURF4,
PRKAB2, ATP11A, CBFA2T3, INO80D, KPNA4, TEAD1, DENND6A, ZNF282, CNNM2, HTR3D, MCMBP, NDUFAF5, SMARCA5, BCL11B, ATXN3, NRF1, MEGF10, SUSD6, CPEB2, CDK13, FHL1, MAPRE1, EPN2, NCDN, KPNA6,
EPB41L1, PCDH19, SLTM, PPP2R3A, XIAP, GPBP1, POU2F2, FGD6, NEFL, AMER2, TASOR, SNTA1, CDC42EP3, STAG2, CREBBP, FBXL5, KLHL3, YRDC, TENT4B, GRPEL2, ADAMTS5, CHML, TLK1, CNBP, SPTSSB,
PURB, ZC3H7B, ZFP91, PRR29, PPARGC1A, ARL4C, PTPN3, LMO4, DAPK1, WNK1, RAB31, BRAP, MBNL1, CALU, GAN, SORCS1, BACH2, EGR3, ERLIN2, NCOA3, PDE7B, CYP26B1, CFL1, MINAR1, ONECUT2,
WNT5A, SPCS3, ARL8A, CNOT6L, IGF2BP1, ARFIP2, TRIQK, POU2F1, STRN, MAP3K3, ANKRD52, LRP8, SOCS7, DNAJC21, SRF, CCND1, ZIC1, ZFAND5, QKI, ANTXR2, C6orf89, TNPO1, ITPRIPL2, TRIM25, LYRM2,
IGF2, LUZP1, MTF1, TRAM2, MAP3K13, RRP15, SAMD8, ILRUN, MYLK4, AKAP13, CACUL1
